Organism: Homo sapiens
Source: DisGeNET, all sources
Class: Finding

Score 0.3 or more (1):
- DHPS (deoxyhypusine synthase)

Score 0.1 to 0.3 (226):
ACOX1, ADRA2B, AHSG, ARG1, ASAH1, ASL, ASPA, RERE, ATP1A2, ALDH7A1, BCS1L, BRAF, CACNA1A, CHD2, ERCC8, CREBBP, CTBP1, CTNNA2, CTNND2, CYP27A1, DDB2, EIF2S3, EP300, CLN8, ERCC1,
ERCC2, ERCC3, ERCC4, ERCC5, FKTN, FOXG1, FLII, GABRA1, GABRB2, GABRD, GABRG2, GALC, GNAO1, GNB1, GRN, GRIN1, GRIN2B, HTT, HEXA, HIC1, HMGCL, HNRNPU, HRAS, RBPJ, IREB2,
ITGB6, KCNC1, KCNMA1, KRAS, LETM1, MECP2, MT-CO1, MT-CO2, MT-CO3, MT-ND1, MT-ND4, MT-ND5, MT-ND6, MT-TF, MT-TH, MT-TL1, MT-TQ, MT-TS1, MT-TS2, MT-TW, NDP, NDUFA9, NEU1, NOTCH1, NOTCH3,
NRAS, OCRL, PAFAH1B1, PAX6, PCK1, PEX1, PEX6, PEX10, PEX12, PEX13, PEX14, POLG, PPT1, MAP2K1, MAP2K2, PRNP, PRODH, PTEN, NECTIN1, PEX19, PEX2, PEX5, RAP1A, RAP1B, RMRP,
SCN1A, SCN1B, SCN2A, SCN8A, SCN9A, SIM1, SKI, SLC2A1, SLC2A3, SMS, SNRPN, CDKL5, STXBP1, SYT1, CNTN2, TFAP2A, TLR3, TSC1, TSC2, TYROBP, UBE3A, KDM6A, WHCR, NSD2, XPA,
XPC, YWHAE, YWHAG, ALDH5A1, KMT2D, LAGE3, CUL4B, PEX3, KCNAB2, GPAA1, PEX11B, DPM1, SYNGAP1, AP1S2, AP3D1, PIGQ, LARGE1, AIMP1, PEX16, GABBR2, SLC12A6, AASS, APC2, LAMC3, DEAF1,
POMT1, FARS2, TBR1, RAI1, WDR4, CPLX1, AFG3L2, PLPBP, NTNG1, DHX30, IQSEC2, POGZ, DENND5A, BICD2, SZT2, LARS2, ABCA5, RTTN, SH2B1, CNTNAP2, SETD2, TBK1, ANKRD11, GMPPB, POMT2,
TPRKB, PIGT, FGFRL1, MAGEL2, DLL4, P4HTM, TRIT1, POMGNT1, OSGEP, PEX26, NUP133, NGLY1, CCDC47, NUP107, MCOLN1, TBC1D24, NLGN4X, AARS2, ARHGAP31, HECW2, PCDH19, DOCK6, EPG5, NLRC4, PRDM16,
IRF2BPL, NSD1, FKRP, ROGDI, SNIP1, UBA5, DHDDS, PHF6, WDR73, PRRT2, TP53RK, NLRP3, NUS1, B3GALNT2, AFG2A, ARX, FLCN, MFSD8, SLC13A5, EOGT, SLC6A19, LIPT2, SAMD12, NPHP3-ACAD11, KCNMA1-AS1,
SNHG14

Disease: Electroencephalogram abnormal
UMLS: C0151611
